Opisthokonta: Fungi/Metazoa Group
Homo sapiens, Enrichr library HomoloGene

Set type: genes grouped by the oldest clade in which they have homologs
Resource: http://www.ncbi.nlm.nih.gov/homologene

Genes (580):
OXA1L, BIN3, SLC25A10, PRUNE1, USP36, PGAM4, KYNU, EIF2AK4, SLC25A34, NOP53, ALKBH8, SLC27A2, PRKACG, CLN3, SLC28A3, CAND2, MMS19, BCHE, RRAGA, NMNAT1, AP3D1, RANGAP1, NOB1, PLK1, RRAS2,
CSNK1G2, CPA2, CYP39A1, MRM1, ASH2L, RGN, ECHDC3, GYS1, CLCN4, CPA4, HCCS, CYB5R2, ACHE, ALLC, PDS5B, CPT2, CCNK, GNB5, PXMP4, GCH1, MPPED2, SLC16A3, SIGMAR1, DUS4L, ADA2,
ATG4B, ENO2, CPA3, KIF5B, NAP1L4, NIF3L1, FBP1, SLX1A, SIRT5, GTPBP1, VPS13A, GSN, SMARCA1, XRN1, SNRPF, SLC20A1, SLC25A21, PGAM2, SLC43A3, AFG2A, ACAD11, DAO, PRELID1, ALDH3B1, SLC20A2,
MON1A, POMT1, ARSB, CLGN, CDK5, TOMM70, ADSL, PSTPIP1, TUBA4A, GLRX5, MAOB, CDK11A, SLC25A12, GPHN, ADCK2, WDR24, MNAT1, SEPTIN4, TIGD6, NAALADL1, PGC, LGSN, PEX16, UBXN1, PCBD2,
HSPE1-MOB4, ACSS1, SQOR, CHEK1, EIF5, PRKCB, HIP1, PELO, ARHGAP1, DCTN5, PRMT3, TMLHE, DBI, SDAD1, ECHS1, EIF4E2, CHURC1-FNTB, HAS2, MUS81, ARPC1A, ATP1A2, ATP10D, GALT, NMT2, NEDD4L,
PM20D2, NPLOC4, GDA, ARSK, RAP1B, TCEA2, COPS2, HUS1, UBE2R2, LOC102724197, PDP2, RMND1, AP3B2, SNX2, ZCCHC9, POMT2, SERGEF, CHIA, ENDOG, KMO, AKR7A2, TIA1, TIMM44, LBR, DICER1,
MOB4, POLR3F, OMA1, NTHL1, EXO5, IDO2, SLC2A1, UBE2G2, DGLUCY, ABCB6, SV2B, OTUB1, SURF4, RCE1, ACP6, SLC25A35, ACADSB, PAN2, POLG, GPX7, CDA, CDK9, POLR2J3, NARS1, ABHD12,
ACTR3, ISOC1, RAD54B, THYN1, ENTPD4, PGS1, GPAA1, MRM2, CAPZA2, UGCG, SDHAF2, STXBP2, NUDT12, MLH3, ALAS2, PRDX3, SEPTIN9, QPCT, FAN1, RAB6B, RPS6KB2, PSMD10, TPP1, ABHD11, GNS,
PARL, CEBPZ, GYG1, RAB4A, PAN3, RPP30, ERGIC2, NAA25, MTMR6, REEP5, CTDSP2, SGK2, WDR45, RAD1, FMO5, STK24, SEC24C, NLGN4X, MYL1, SLC66A2, ARFGAP1, DNAJC21, ZFAND1, TMEM167A, ETNK1,
UPRT, SEPTIN7, CDO1, ALDH1A2, SLC35F6, HID1, SH3GL2, PAK3, SLC7A6, AOC3, NPRL2, SHQ1, PCSK4, ACTL6B, NLN, NNT, SNX30, PRPF38A, SLC30A1, AP1G2, PC, ZUP1, SLC16A6, IMPA2, RARS2,
PFKP, GGT2P, TUSC3, KDM5C, HAAO, GNPAT, RNF113B, IDO1, RINT1, MSMO1, SGTB, PTGR2, CNOT6L, ACSS3, TEX261, RAP1A, DCPH1, MTG1, CYCS, PNPO, COMT, MYH7, RFC1, RHEB, SEC14L2,
TMED2, HSD17B10, GK, TTC27, SLC29A1, SMPD1, ACSF2, POLK, LIPT1, FUCA1, LCMT2, CRAT, PUS3, SLX1B, NAPEPLD, ARF6, ABCD1, GGPS1, PBDC1, AARSD1, PDCD6, PPP3CB, BBOX1, SH3GL3, TYW3,
DCPS, NADK, CLYBL, RDH14, DUT, PNP, PI4K2B, MINDY2, RHOC, RPL28, PAK2, RPL13A, STIMATE, ADCK5, STIMATE-MUSTN1, ABTB1, PGM2, H4C4, MYH9, FAP, ATP5MC3, PEMT, TMED7, TRMT10A, FAHD2A,
PAPSS1, BLMH, RCC1, CORO1C, BCS1L, NCS1, ARMH3, SLC12A9, WDR6, PGRMC1, USO1, SLC36A4, SEC24B, TLDC2, DESI1, DPP4, CENPI, SLC25A1, SETD6, THNSL2, RECQL5, FAAH2, NAGS, BRF1, OSBPL8,
GNAI2, RHOA, BDH1, DPP3, BCKDK, MYO1F, DYNC1H1, UBE2B, HELLS, MCTS1, TAF9, CYB5R1, ACO2, SLC3A1, HSPH1, LSM14B, CYP27C1, SLC75A1, ZNF277, SUPT4H1, SLC25A36, FBXL20, SETD3, ALDH4A1, TAF6,
CNDP2, CHI3L1, CAP2, ELMO2, SGK3, UTP20, SLC36A1, TTC4, AP3B1, MANBA, PCSK9, SARDH, SCP2, ACTR1B, COQ7, CRYL1, PSMB8, PNKP, DHFR, SLC25A38, NEK2, FAAH, VDAC2, SH3YL1, MAN2C1,
PRKACA, STT3B, PAK1, RAD9B, STOML3, CHEK2, AADAT, GATM, POLM, CWH43, HSDL2, CYP3A4, METTL14, KAT2B, ADA, RAB5B, LMAN2L, HSPA12B, ATP9B, AQP3, SLC10A7, PPP3CA, AKR7A3, EIF2AK1, POLQ,
CAD, GCLC, PAFAH1B1, NIPSNAP1, LACTB2, C8orf44-SGK3, NAPA, PRKCE, YEATS4, VPS36, STX12, H3-5, DHRS11, CUL1, SLC26A11, LUC7L, CTDSP1, EBPL, SNX3, OXCT1, MAN1A2, AACS, FIG4, DNAJB14, CTH,
SLC35B4, PRKAR2A, POLR2J2, RNASEH1, ACTN4, PCBP4, MOGAT1, NSF, LMBRD1, NSMCE4A, SF3A1, RPL7A, NT5E, SEC14L5, ALDH9A1, PRKACB, DPEP1, DPYSL5, GFM2, PRPF40B, SLC38A11, ASF1B, PM20D1, ECE2, DYRK2,
RRAGC, ANXA7, CTDNEP1, RAD9A, GOLPH3L, CWC22, SDSL, EPHX1, NGLY1, HOGA1, GPD1, HBS1L, ATP2C1, AMACR, GBA1, SLC16A13, ALOX12, DDO, TWF1, MRPL12, SLC35G1, PFKL, PRELID3A, HIKESHI, PARS2,
KAT5, SEH1L, AURKB, CLCN3, ARG1, ENOSF1, SUGCT, DNAJC3, SFXN5, NEDD8, METTL2A, AADAC, WDR33, ACMSD, ABAT, ERI1, SLC49A3, MAP2K4, POLR1D, TMED4, EID3, CETN3, TIMM22, CPA5, POLR3K,
KAT2A, NUDT5, GNPDA2, ATP13A3, TSEN34, SAT2, RPS10, CLK4, LIPA, SDS, AK3, GSTO1, AP3S1, GPX8, CNIH4, WDR59, SLC33A1, SIRT2, GRTP1, QPCTL, LETM1, MTAP, H2BC8, CNOT2, SMARCD3,
GTF3A, IMPACT, COQ8A, FBXL2, NXF1, IL4I1, AMDHD2, CHD1, MKLN1, AGL, PIN4, DPEP2, ORMDL3, PRPS2, CLPX, LIPK, ASMTL, CAPN7, GAD1, ADHFE1, HSD17B7, STK32A, CNBP, SLC9A9, RAB14,
TBC1D20, UBR1, DPH6, FLAD1, NUBP2
